Transcription factor: MEIS1 (Meis homeobox 1)
Organism: Homo sapiens
Source: TFLink, small- and large-scale evidence (part 1 of 2)

Targets (4171):
A2M, AAK1, AAMDC, AARS1, AARSD1, ABCA13, ABCA3, ABCA7, ABCB10, ABCB7, ABCB8, ABCB9, ABCC4, ABCC5, ABCC8, ABHD17A, ABHD17C, ABHD18, ABHD2, ABHD5, ABI2, ABLIM1, ABT1, ABTB2, ACACB,
ACAD10, ACAD11, ACAD8, ACADSB, ACAN, ACAP3, ACBD4, ACOT8, ACOX1, ACOX3, ACP1, ACSBG1, ACSF2, ACTG1, ACTL8, ACTN1, ACTR10, ACTR1A, ACTR3B, ACY1, ACYP2, ADAM10, ADAM12, ADAM15, ADAM28,
ADAM8, ADAMDEC1, ADAMTSL4, ADAR, ADARB2, ADAT3, ADCY1, ADCY3, ADCY4, ADCY8, ADCY9, ADD2, ADGRE2, ADGRF2P, ADGRG1, ADGRG6, ADGRG7, ADGRL1, ADGRL2, ADGRV1, ADHFE1, ADK, ADNP, ADRA1D, ADRA2B,
ADRA2C, ADSL, ADSS2, AEBP1, AEBP2, AFAP1, AFF3, AFG2A, AFMID, AFTPH, AGAP1, AGAP3, AGPAT1, AGRN, AGTPBP1, AHCY, AHCYL2, AHSA1, AIFM1, AIG1, AIM2, AJM1, AK2, AK4, AK5,
AKAP11, AKAP19, AKAP3, AKAP8, AKIRIN1, AKR1D1, AKR1E2, AKT1, AKTIP, ALDH16A1, ALDH1A2, ALDH1A3, ALDH3A2, ALDH6A1, ALDOA, ALG10B, ALG14, ALG1L2, ALG5, ALG8, ALG9, ALKAL2, ALKBH3, ALKBH5, ALLC,
ALOX5AP, AMBN, AMBRA1, AMIGO2, AMN, AMN1, AMOTL1, AMPD2, AMZ2, ANAPC13, ANAPC5, ANG, ANGPTL6, ANK1, ANK2, ANK3, ANKHD1, ANKHD1-EIF4EBP3, ANKMY1, ANKRD11, ANKRD12, ANKRD13A, ANKRD13C, ANKRD13D, ANKRD17,
ANKRD24, ANKRD26, ANKRD33, ANKRD36, ANKRD40, ANKRD44, ANKRD45, ANKRD54, ANKRD65, ANKZF1, ANO6, ANP32E, ANPEP, ANTXR2, ANXA1, ANXA11, ANXA2R, ANXA4, AP1M1, AP1S2, AP2A1, AP2B1, AP2S1, AP3B1, AP3B2,
AP3D1, AP3M2, AP3S1, AP5M1, AP5Z1, APBA1, APBA2, APBA3, APBB2, APBB3, APELA, APEX1, APIP, APMAP, APOBEC2, APOBR, APOC2, APOC4, APOL6, AQP11, AQR, AR, ARAP1, ARF5, ARF6,
ARFGAP3, ARHGAP1, ARHGAP11B, ARHGAP20, ARHGAP21, ARHGAP26, ARHGAP29, ARHGAP31, ARHGAP32, ARHGAP33, ARHGAP4, ARHGAP42, ARHGAP5, ARHGAP9, ARHGDIA, ARHGDIB, ARHGEF11, ARHGEF12, ARHGEF16, ARHGEF17, ARHGEF3, ARHGEF37, ARHGEF4, ARHGEF6, ARHGEF7,
ARID1A, ARID1B, ARID2, ARID4A, ARID5A, ARIH2, ARK2C, ARL1, ARL2, ARL2-SNX15, ARL5C, ARL6IP4, ARL6IP5, ARL8B, ARMC1, ARMC5, ARMC6, ARMC7, ARMC8, ARMCX4, ARMCX5, ARMH1, ARMH4, ARPC4, ARPC4-TTLL3,
ARPP21, ARRB2, ARRDC3, ARRDC4, ARSA, ARSL, ART5, ASAH2B, ASB11, ASB3, ASB6, ASCC1, ASCL4, ASF1A, ASF1B, ASH2L, ASIC2, ASIC3, ASMTL, ASPSCR1, ASS1, ASXL1, ATAD5, ATE1, ATF2,
ATF6, ATF7IP, ATG10, ATG12, ATG16L1, ATG16L2, ATG2A, ATG3, ATG4C, ATG9A, ATIC, ATL3, ATM, ATN1, ATP11B, ATP13A2, ATP13A3, ATP13A4, ATP2A1, ATP2A2, ATP2A3, ATP2B1, ATP2B3, ATP2B4, ATP2C1,
ATP5F1A, ATP5F1B, ATP5MC1, ATP5MF, ATP5MF-PTCD1, ATP5MJ, ATP6V0A1, ATP6V0D1, ATP6V0E2, ATP6V1D, ATP6V1G2, ATP6V1G2-DDX39B, ATP8A1, ATP8B2, ATP8B4, ATP9B, ATR, ATXN10, ATXN7, ATXN7L1, ATXN7L2, ATXN7L3B, AUNIP, AUP1, AURKA,
AUTS2, AVEN, AVPI1, AXL, AZIN1, B3GALNT2, B3GAT3, B3GNT7, B4GALT1, B9D2, BAALC, BABAM1, BACH2, BAG3, BAHCC1, BAIAP2, BAIAP3, BANF1, BAP18, BARX2, BATF2, BATF3, BAX, BAZ1B, BAZ2B,
BBOF1, BBS10, BBS2, BCAR1, BCAR3, BCAS2, BCAS3, BCAS4, BCKDHA, BCL2A1, BCL2L1, BCLAF1, BCS1L, BDH1, BDP1, BEGAIN, BEND3, BEST4, BET1L, BFSP1, BFSP2, BHLHE40, BICDL1, BIN1, BIN2,
BIRC3, BIRC5, BLOC1S6, BLTP2, BLTP3A, BLVRA, BLVRB, BMERB1, BMI1, BMP2K, BMP6, BMPR1B, BNC2, BOD1, BOD1L1, BOP1, BORCS6, BORCS8, BPGM, BRCA1, BRD2, BRD8, BRD9, BRDT, BRF2,
BRI3BP, BRPF3, BRSK1, BRSK2, BSDC1, BTBD19, BTD, BTF3L4, BUB1, BUD23, BZW1, C10orf143, C11orf21, C11orf52, C11orf65, C12orf57, C12orf60, C12orf76, C14orf93, C15orf40, C15orf61, C15orf62, C16orf54, C17orf107, C17orf75,
C19orf33, C19orf48P, C1orf122, C1orf159, C1orf198, C1orf226, C20orf96, C22orf39, C2CD2, C2CD2L, C2CD5, C3AR1, C3orf86P, C6, C6orf52, C7, C8orf34, C8orf44, C9orf72, CA3, CA5B, CAB39, CAB39L, CABIN1, CABLES1,
CABLES2, CABP1, CABP5, CACHD1, CACNA1A, CACNA1C, CACNA2D4, CADM4, CAGE1, CALCOCO1, CALCOCO2, CALM1, CALM2, CALM3, CAMK2N2, CAMKMT, CAMLG, CAMTA1, CAP1, CAPG, CAPN10, CAPN8, CAPRIN1, CAPZA2, CARD8,
CARHSP1, CARS2, CASK, CASP10, CASP5, CASP6, CASS4, CAST, CAVIN2, CBFB, CBLL1, CBX3, CC2D2B, CCAR2, CCDC102B, CCDC106, CCDC107, CCDC117, CCDC137, CCDC142, CCDC158, CCDC159, CCDC163, CCDC167, CCDC25,
CCDC3, CCDC30, CCDC32, CCDC40, CCDC51, CCDC6, CCDC61, CCDC77, CCDC80, CCDC86, CCDC88A, CCDC88C, CCL17, CCL25, CCL3, CCL7, CCM2L, CCN6, CCNA2, CCNB1IP1, CCND1, CCND2, CCND3, CCNI, CCNK,
CCNL1, CCNT1, CCNY, CCR1, CCR5, CCR7, CCRL2, CCSER1, CCT6B, CCT7, CCT8, CD101, CD151, CD163, CD163L1, CD1E, CD200R1, CD22, CD226, CD248, CD320, CD34, CD37, CD47, CD53,
CD59, CD63, CD69, CD72, CD81, CD8A, CD96, CD99, CDC23, CDC37, CDC40, CDC42BPA, CDC42SE1, CDC42SE2, CDC45, CDC6, CDCA3, CDCA4, CDH20, CDHR3, CDIN1, CDIP1, CDK12, CDK14, CDK17,
CDK19, CDK2, CDK4, CDK5R2, CDK5RAP3, CDK6, CDKL1, CDKN1C, CDKN2C, CDON, CDR2, CDT1, CDV3, CDYL, CEBPZ, CEBPZOS, CECR2, CELF1, CELF6, CELSR1, CELSR3, CEMIP, CENATAC, CENPA, CENPH,
CENPK, CENPS-CORT, CENPT, CENPU, CEP112, CEP128, CEP135, CEP162, CEP19, CEP250, CEP290, CEP295, CEP350, CEP43, CEP44, CEP70, CEP72, CEP78, CEP83, CEP89, CEP95, CERCAM, CERS2, CERS4, CES4A,
CFAP20, CFAP206, CFAP221, CFAP251, CFAP299, CFAP410, CFAP68, CFAP95, CFAP97, CFDP1, CFL2, CFLAR, CGGBP1, CGN, CHAF1A, CHAF1B, CHCHD2, CHCHD4, CHCT1, CHD1, CHD2, CHD5, CHD8, CHEK2, CHFR,
CHMP1B, CHMP2A, CHMP2B, CHMP3, CHMP4A, CHMP7, CHPT1, CHRAC1, CHRDL2, CHRM2, CHRNA1, CHRNA6, CHST2, CHSY1, CIAO2A, CIC, CIDEB, CIMIP4, CIMIP5, CIP2A, CIPC, CIRBP, CIROZ, CIRSR, CISH,
CITED2, CIZ1, CKAP2, CKLF, CKLF-CMTM1, CLASP1, CLCN2, CLCN3, CLCN7, CLDN11, CLDN20, CLDN6, CLEC10A, CLEC12A, CLEC14A, CLEC16A, CLEC2D, CLEC4C, CLEC4G, CLEC9A, CLECL1, CLGN, CLHC1, CLIC2, CLIP1,
CLIP2, CLK2, CLK3, CLN8, CLPB, CLPTM1, CLSPN, CLSTN1, CLVS1, CMKLR2, CMPK1, CMTM3, CMTM4, CMTM5, CMTR2, CNBP, CNDP2, CNIH1, CNN3, CNOT1, CNOT10, CNOT3, CNOT7, CNOT8, CNRIP1,
CNTN5, COA4, COA6, COA7, COG3, COG4, COL13A1, COL14A1, COL18A1, COL25A1, COL7A1, COL9A2, COLGALT1, COMMD6, COMMD7, COMMD9, COMTD1, COPA, COPB2, COPE, COPS3, COPS5, COPZ1, COQ5, COQ8A,
CORO1A, CORO2B, CORO7, CORO7-PAM16, COTL1, COX17, COX5A, COX6C, COX7A2L, COX8A, CPA3, CPA6, CPEB1, CPEB2, CPLANE2, CPLX2, CPM, CPQ, CPSF3, CPSF4, CPVL, CPXM1, CRACDL, CRADD, CREBBP,
CRELD1, CREM, CRIPAK, CRISPLD2, CRK, CRLF2, CRTAP, CRTC2, CRY2, CRYZL1, CSDE1, CSK, CSMD1, CSNK1A1, CSNK2A1, CSNK2B, CSPP1, CSTF1, CSTPP1, CT83, CTBP2, CTCF, CTDNEP1, CTDSP1, CTDSPL,
CTNNAL1, CTPS1, CTR9, CTSS, CTTN, CTTNBP2, CTTNBP2NL, CUEDC1, CUL3, CUL5, CUX1, CWC25, CWC27, CXCL10, CXCL12, CXCL14, CXCL2, CXCR3, CXCR6, CXorf65, CXXC1, CYB5B, CYB5D1, CYB5D2, CYB5R1,
CYB5R5, CYBA, CYC1, CYLD, CYP1B1, CYP2E1, CYREN, CYS1, CYSRT1, CYTH2, CYTIP, DACT3, DAGLB, DAPK1, DBF4, DBI, DBNDD1, DBP, DBX2, DCAF11, DCAF15, DCAF17, DCAF4, DCAF7, DCLK2,
DCLRE1A, DCLRE1C, DCT, DCTD, DCTN3, DCUN1D2, DDA1, DDB1, DDHD2, DDI2, DDIT4, DDX19B, DDX25, DDX39A, DDX46, DDX49, DDX51, DDX54, DEAF1, DECR2, DEFB121, DEFB132, DEK, DENND2B, DENND2D,
DEPDC1, DEPDC4, DEPDC7, DEPP1, DERL2, DERL3, DESI2, DET1, DGCR8, DGKE, DGKQ, DGKZ, DGLUCY, DGUOK, DHDDS, DHODH, DHPS, DHRS12, DHRS3, DHRS9, DHTKD1, DHX36, DHX40, DHX8, DIABLO,
DIAPH1, DICER1, DIMT1, DIS3L2, DLEU1, DLG2, DLGAP4, DLGAP5, DLL1, DLL3, DLST, DLX1, DLX2, DMAC2L, DMAP1, DMC1, DMGDH, DMXL2, DNAAF10, DNAAF11, DNAAF5, DNAAF9, DNAH14, DNAH2, DNAI3,
DNAJB1, DNAJB12, DNAJB2, DNAJB5, DNAJB6, DNAJC11, DNAJC19, DNAJC27, DNAJC28, DNAJC5, DNAL4, DNM2, DNM3, DOCK10, DOCK2, DOCK5, DOCK6, DOCK7, DOK3, DOK6, DPAGT1, DPEP2, DPF3, DPH1, DPH5,
DPM1, DPP3, DPP7, DPP9, DRAXIN, DRC10, DRC11L, DRC12, DRC3, DRC9, DRG1, DSCR4, DSCR8, DSE, DSN1, DSTYK, DTNB, DTNBP1, DTWD2, DTX4, DTYMK, DUS3L, DUSP19, DUSP2, DUSP22,
DUSP28, DUSP4, DUSP6, DUSP7, DUT, DXO, DYNC1I2, DYNC2LI1, DYNLL1, DYNLT4, DYRK1A, DYRK1B, DYRK3, DZIP3, E2F3, E2F6, E4F1, EARS2, EBF3, ECE1, ECI2, ECM1, ECPAS, ECT2, EDC4,
EDDM13, EDEM2, EDRF1, EEF1AKMT2, EEF1B2, EEF1G, EEF2, EEF2K, EFCAB11, EFCAB3, EFCAB5, EFHC1, EFHC2, EFHD1, EFNA5, EGF, EGLN2, EGLN3, EGR1, EGR2, EHD1, EHD2, EHD4, EHHADH, EHMT1,
EI24, EID1, EID2, EIF1AD, EIF2AK3, EIF2AK4, EIF2B3, EIF2B4, EIF2S1, EIF2S3, EIF3E, EIF3H, EIF3I, EIF3K, EIF3M, EIF4A3, EIF4E1B, EIF4ENIF1, EIF4G3, EIF6, EIPR1, ELAC2, ELAVL4, ELF2, ELK4,
ELL, ELL2, ELOC, ELOF1, ELOVL2, ELOVL3, ELOVL5, ELP3, ELP5, ELSPBP1, EMC1, EMC4, EMC7, EME2, EMG1, EML2, EML5, EMP1, EMSY, ENC1, ENKD1, ENO1, ENPP2, ENTPD5, ENTR1,
EOLA1, EP400, EPB41, EPB41L1, EPB41L3, EPB41L4A, EPC1, EPC2, EPDR1, EPHA1, EPHA3, EPHA4, EPHX3, EPM2A, EPM2AIP1, EPO, EPRS1, ERAP1, ERBB2, ERBB4, ERC1, ERCC1, ERCC6L2, ERG, ERLN,
ERO1B, ERP44, ERV3-1, ERVK3-1, ESCO2, ESF1, ESPL1, ETS1, ETV3, ETV5, ETV6, EVI2A, EVI2B, EVI5, EVI5L, EVL, EWSR1, EXD3, EXO5, EXOC4, EXOC5, EXOC7, EXOSC3, EXOSC4, EXOSC5,
EXOSC8, EXOSC9, EXTL1, EYA2, EYA4, EYS, F2RL3, F3, F8, FAABTP, FAAH, FAAP100, FAAP24, FADS1, FADS2, FAF1, FAM107B, FAM111A, FAM111B, FAM114A2, FAM117A, FAM120B, FAM124B, FAM133B, FAM13A,
FAM151B, FAM156A, FAM161A, FAM162B, FAM168A, FAM174B, FAM174C, FAM184A, FAM204A, FAM20C, FAM216A, FAM219B, FAM220A, FAM221A, FAM222B, FAM228B, FAM53B, FAM81A, FAM8A1, FAM91A1, FAM9B, FAN1, FANCA, FANCM, FAP,
FARSA, FASTKD2, FASTKD4, FASTKD5, FBF1, FBLN2, FBLN7, FBN1, FBRS, FBXL5, FBXL9P, FBXO16, FBXO17, FBXO24, FBXO36, FBXO38, FBXO42, FCHO2, FCHSD2, FCMR, FDPS, FEM1A, FEM1B, FERRY3, FEV,
FEZ1, FGD2, FGD6, FGF1, FGF18, FGFR3, FGFRL1, FHAD1, FHIT, FHL2, FHL3, FIBP, FIMP1, FIRRM, FIS1, FJX1, FKBP10, FKBP14, FKBP3, FKBP8, FLAD1, FLI1, FLII, FLNA, FLOT1,
FLT3, FLT4, FLVCR1, FLVCR2, FMC1, FMN1, FMO4, FNBP1, FNBP1L, FNBP4, FNDC3A, FNDC3B, FNIP2, FNTB, FOCAD, FOXE1, FOXJ1, FOXJ3, FOXK2, FOXL1, FOXL2NB, FOXN3, FOXO3, FOXP4, FOXRED1,
FPGS, FPR1, FPR2, FRG1, FRMD1, FRMD4A, FRMD6, FRRS1, FRYL, FSD2, FSIP2, FSTL5, FTO, FTSJ1, FUNDC2, FUZ, FYCO1, FYN, FYTTD1, FZD8, G3BP1, G6PC3, GAB1, GAB2, GAB3,
GABARAP, GABARAPL2, GABPB2, GABRA5, GAD1, GADD45B, GAK, GALE, GALM, GALNT4, GALNT6, GALNT7, GAPT, GAPVD1, GARIN1B, GARNL3, GAS6, GAS7, GATA2, GATA6, GATB, GBF1, GBP2, GBP3, GBP4,
GBX2, GCFC2, GCHFR, GCLC, GCLM, GDAP1, GDF15, GDF3, GDF5, GDF9, GDI2, GDPD1, GDPGP1, GEMIN6, GET1, GET4, GFRA3, GFY, GGA1, GGA3, GGH, GHDC, GHR, GHRL, GID4,
GIMAP6, GIN1, GINS2, GIPR, GK2, GLB1, GLDC, GLI3, GLIS3, GLRX, GLT8D1, GLYR1, GMEB2, GMFG, GMPR, GNA12, GNAI1, GNAL, GNAS, GNB1, GNB2, GNB4, GNB5, GNE, GNG8,
GNL1, GNL2, GNRH1, GOLGA7, GOLGA8A, GOLGB1, GOLM2, GOLPH3, GOLPH3L, GON7, GORASP1, GORASP2, GOSR1, GOT1, GP5, GPALPP1, GPANK1, GPATCH2, GPATCH2L, GPATCH4, GPBP1, GPC2, GPI, GPR107, GPR108,
GPR132, GPR141, GPR174, GPR176, GPR19, GPR21, GPR32, GPR65, GPRC5C, GPT2, GPX4, GRAMD1A, GRAMD1B, GRAMD4, GRAP2, GRB2, GREM1, GREM2, GRIK2, GRIN2A, GRINA, GRK4, GRK5, GRK6, GRWD1,
GSDME, GSE1, GSG1L, GSK3A, GSPT1, GSR, GSTA4, GSTCD, GSTZ1, GTF2E1, GTF3A, GTF3C2, GTF3C4, GTF3C5, GTPBP1, GTPBP10, GTPBP3, GTPBP6, GTPBP8, GTSF1, GUCA2A, GUCY1B1, GUCY2D, GUK1, GUSB,
GYG1, GZMA, H1-3, H2AC11, H2AC12, H2AC18, H2AC4, H2AC6, H2AC7, H2AP, H2BC12, H2BC13, H2BC4, H2BC5, H2BC9, H3-3A, H3C1, H4C1, H6PD, HABP2, HAGHL, HAL, HAPSTR1, HAT1, HAVCR2,
HBD, HBEGF, HCST, HDAC1, HDAC11, HDAC2, HDAC3, HDAC5, HDAC6, HDAC7, HDDC3, HDGF, HDGFL2, HDHD2, HDLBP, HEATR6, HEBP2, HECTD1, HECTD4, HECW1, HELQ, HENMT1, HEPH, HERC3, HES4,
HGS, HHEX, HIBADH, HIBCH, HIKESHI, HILPDA, HIPK1, HIRA, HIVEP3, HJV, HLA-B, HLA-DMA, HLA-DMB, HLF, HLTF, HMG20A, HMGB1, HMGCR, HMGCS1, HMGN4, HMGN5, HMSD, HNRNPA2B1, HNRNPC, HNRNPF,
HNRNPH3, HNRNPL, HNRNPLL, HNRNPM, HNRNPR, HNRNPU, HNRNPUL1, HNRNPUL2, HNRNPUL2-BSCL2, HOMER2, HOOK1, HOOK3, HOXA2, HOXA6, HOXA9, HOXB2, HOXB3, HOXB6, HOXB8, HOXB9, HOXC6, HOXC9, HOXD9, HP, HPCA,
HPF1, HPN, HPS3, HPS4, HPS6, HPSE, HR, HS3ST5, HS6ST2, HSCB, HSF1, HSP90AB1, HSP90B1, HSPA12A, HSPA6, HSPA9, HSPBP1, HSPD1, HSPE1, HSPE1-MOB4, HSPG2, HTATIP2, HTRA2, HTT, HYAL2,
HYCC1, HYCC2, HYDIN, HYI, HYLS1, IAH1, IARS1, ICAM2, ICAM4, ICE1, ICE2, IDH1, IDI1, IDO1, IER3, IFI27, IFI44, IFI6, IFIT2, IFIT3, IFITM10, IFITM3, IFNGR2, IFRD1, IFT122,
IFT20, IFT25, IFT27, IFT46, IFT57, IFT74, IFT88, IFTAP, IGDCC4, IGF1R, IGF2BP3, IGFBP6, IGFBP7, IGHM, IGHMBP2, IGHV3-7, IGLJ7, IGLL1, IGLV1-36, IGLV2-8, IK, IL10RB, IL15RA, IL17B, IL18,
IL1R1, IL1RN, IL21R, IL7, IL7R, ILF3, IMPA2, IMPACT, ING2, ING3, ING5, INKA1, INO80, INO80B, INO80B-WBP1, INO80C, INO80D, INPP5D, INPP5F, INPP5K, INSIG1, INSIG2, INSR, INSYN2A, INTS10,
INTS12, INTS13, INTS15, INTS3, INTS4, INTS5, INTS9, INTU, INVS, IP6K1, IPO11, IPO13, IPO4, IQCB1, IQCF2, IQGAP2, IQGAP3, IQSEC1, IRAG2, IREB2, IRF1, IRF2BP2, IRF2BPL, IRF8, IRGQ,
IRX3, ISCU, ISG15, ISL2, ISM2, ISOC2, ISY1, ITFG2, ITGA2B, ITGA4, ITGA5, ITGA9, ITGAL, ITGAV, ITGB1, ITGB1BP1, ITGB5, ITGB7, ITPK1, ITSN1, IVD, IVNS1ABP, JADE2, JAK2, JAML,
JARID2, JCAD, JMJD1C, JMY, JOSD1, JPH2, JTB, JUND, JUP, KANK1, KANSL2, KAT14, KAT6B, KAT7, KATNAL2, KATNB1, KAZN, KBTBD13, KBTBD2, KBTBD4, KBTBD7, KCNAB1, KCNAB3, KCNB2, KCND2,
KCNG3, KCNH2, KCNH3, KCNIP1, KCNIP2, KCNJ5-AS1, KCNJ6, KCNK3, KCNS1, KCTD1, KCTD10, KCTD15, KCTD18, KCTD2, KCTD20, KDELR2, KDM2A, KDM2B, KDM3A, KDM4B, KDM5A, KDM5C, KDM6B, KDM7A, KHDC4,
KHSRP, KIAA0232, KIAA0319, KIAA0513, KIAA0586, KIAA1191, KIAA1210, KIAA1586, KIAA1671, KIDINS220, KIF13B, KIF18B, KIF1A, KIF23, KIF25, KIF3C, KIF7, KIF9, KIFBP, KLF10, KLF11, KLF14, KLF16, KLF3, KLHDC10,
KLHDC2, KLHDC9, KLHL14, KLHL18, KLHL26, KLHL29, KLHL3, KLHL35, KLHL4, KLHL5, KLHL6, KLRG1, KLRK1, KMO, KMT2A, KMT2C, KMT2D, KMT5A, KMT5B, KMT5C, KPNA3, KRABD2, KRABD3, KRI1, KRT10,
KRT10-AS1, KRTAP10-5, KRTAP10-6, KRTAP5-10, KXD1, L2HGDH, L3HYPDH, L3MBTL3, LACTB2, LAMC1, LAMC3, LAMP3, LAMTOR1, LANCL3, LAPTM4A, LARP1B, LARS1, LAS1L, LASP1, LATS1, LBR, LCK, LCMT1, LCORL, LDHA,
LDLR, LDLRAD4, LEF1, LEMD3, LENG8, LETM2, LGALS8, LGI1, LGR4, LGR6, LIAS, LIG1, LILRB4, LIMA1, LIMD1, LIN54, LIN7B, LIPA, LIPE, LIPH, LMAN1L, LMAN2, LMBR1L, LMBRD2, LMF2,
LMLN, LMO2, LMO4, LNPEP, LNX1, LOC112694756, LOC645967, LONRF1, LONRF3, LOXL2, LPCAT1, LPIN1, LPIN3, LRCH1, LRCH4, LRIF1, LRIG3, LRMDA, LRP10, LRP1B, LRP3, LRP5, LRP5L, LRR1, LRRC17,
LRRC20, LRRC27, LRRC39, LRRC4, LRRC41, LRRC42, LRRC56, LRRC63, LRRC8A, LRRC8B, LRRC9, LRRCC1, LRRK2, LRTM2, LSM2, LSM6, LTB4R, LTBP2, LTBP3, LTBR, LTN1, LUC7L2, LUC7L3, LUZP1, LY6G5C,
LY75, LY96, LYL1, LYN, LYPLA2, LYPLAL1, LYRM9, LYSMD1, LYVE1, LZIC, MACROD1, MAD2L2, MADD, MAEA, MAF, MAFA, MAFK, MAGEC3, MAGI3, MAK16, MAML1, MAMSTR, MAN1C1, MAN2A1, MAN2A2,
MANBA, MANF, MAP1LC3A, MAP1LC3B2, MAP1S, MAP2K2, MAP2K3, MAP2K5, MAP3K11, MAP3K13, MAP3K14, MAP3K3, MAP3K7, MAP3K7CL, MAP3K9, MAP4, MAP4K1, MAPK10, MAPK14, MAPKBP1, MARCHF1, MARCHF4, MARCHF9, MARCKS, MARS2,
MAST1, MAST2, MAST4, MASTL, MAT2A, MATR3, MAZ, MBD3, MBD6, MBIP, MBNL1, MBNL3, MBOAT1, MBOAT4, MBP, MBTD1, MCAM, MCC, MCCC1, MCCC2, MCF2L2, MCM2, MCMBP, MCRIP2, MCRS1,
MCTS1, MDC1, MDFI, MDH1B, MDP1, MEAK7, MECP2, MED13L, MED15, MED17, MED18, MED19, MED20, MED25, MED29, MED30, MED31, MED4, MEF2A, MEF2B, MEF2C, MEF2D, MEFV, MEGF10, MEI1,
MEIS1, MEIS2, MEIS3, MELTF, MEMO1, MET, METAP2, METRN, METTL18, METTL26, METTL3, METTL6, METTL8, MFF, MFGE8, MFSD12, MFSD2A, MFSD2B, MFSD8, MGA, MGAT1, MGAT5, MGAT5B, MGRN1, MGST2,
MIA2, MICAL2, MICAL3, MICALL1, MIDEAS, MIDN, MIER2, MIGA2, MINK1, MIS12, MIS18BP1, MISP3, MITD1, MKKS, MKLN1, MLC1, MLH1, MLKL, MLLT1, MLXIP, MLYCD, MMADHC, MME, MMEL1, MMP24,
MMP25, MMP9, MMRN1, MMRN2, MMS19, MMS22L, MNDA, MNMIP1, MNT, MOB3A, MOB4, MOCS3, MOGS, MON1B, MORC3, MORN1, MORN4, MOSPD3, MOV10L1, MPC1L, MPC2, MPDU1, MPG, MPHOSPH8, MPHOSPH9,
MPND, MPO, MPP7, MR1, MRAS, MRFAP1L1, MROH1, MROH8, MRPL19, MRPL21, MRPL3, MRPL30, MRPL4, MRPL41, MRPL42, MRPL44, MRPL50, MRPL51, MRPL54, MRPS23, MRPS27, MRPS31, MRPS6, MRPS7, MRTFA,
MRTO4, MS4A14, MS4A3, MS4A7, MSANTD1, MSANTD2, MSANTD3, MSH5, MSI2, MT-CYB, MT-ND1, MT-ND6, MT1X, MT3, MTA2, MTA3, MTARC2, MTCH2, MTF1, MTFP1, MTFR1L, MTFR2, MTG2, MTMR11, MTMR12
